# recurrent hypersomnia

Organism: Caenorhabditis elegans
Source: Alliance of Genome Resources disease annotations
Evidence codes: IEA electronic annotation

A sleep disorder that involves recurring bouts of excessive amounts of sleepiness.

Associated genes (6):
- cka-1 (Choline/ethanolamine kinase): implicated via orthology, IEA based on CHKB (Hsa)
- cka-2 (Choline kinase A2): implicated via orthology, IEA based on CHKB (Hsa)
- ckb-1 (Choline kinase B1): implicated via orthology, IEA based on CHKB (Hsa)
- ckb-2 (Choline kinase B2): implicated via orthology, IEA based on CHKB (Hsa)
- ckb-3 (Putative choline kinase B3): implicated via orthology, IEA based on CHKB (Hsa)
- ckb-4 (Choline/ethanolamine kinase): implicated via orthology, IEA based on CHKB (Hsa)

Further genes annotated to more specific terms (2):
atx-3, npr-14

Identifier: DOID:8619
Synonyms: disorders of excessive somnolence; DOES (Disorders of Excessive Somnolence); Excessive Somnolence Disorder; excessive somnolence disorders; Hypersomnia; Hypersomnias
Parent terms: is a Intrinsic Sleep Disorders
Child terms with annotated genes: narcolepsy (8)
